Gene set: PMC5738696 F1
Species: Homo sapiens
Database: Enrichr library PFOCR Pathways 2023
Study: PMC5738696
Set type: genes read from a pathway figure of a published paper
Resource: https://pfocr.wikipathways.org/

Genes (12):
XIAP GRB2 IGF2 IGF1 BAX IGFBP3 WT1 IRS1 IGF1R MDM2 SP1 IGFBP7
